Organism: Gallus gallus
Source: Gene Ontology annotations
Aspect: molecular function
Evidence codes: IEA electronic annotation; ISS sequence or structural similarity

Genes annotated directly (1):
- MSL2 (MSL complex subunit 2): enables, ISS; IEA

Further genes annotated to more specific terms (1):
RNF20

GO term: histone H2B ubiquitin ligase activity
Catalysis of the transfer of ubiquitin to a histone H2B substrate.
Identifier: GO:0141054
Parent terms: is a histone ubiquitin ligase activity
Child terms with annotated genes: histone H2B C-terminal K residue ubiquitin ligase activity (1)
